# regulation of hydrogen peroxide metabolic process

Organism: Homo sapiens
Source: miEAA, miRPathDB GO Biological process mature

microRNAs (4):
hsa-miR-153-3p, hsa-miR-4720-3p, hsa-miR-125b-5p, hsa-miR-146a-5p
